GO term: pyruvate dehydrogenase (acetyl-transferring) kinase activity
Species: Homo sapiens
Database: Gene Ontology annotations
Description: Catalysis of the reaction: ATP + L-seryl-[pyruvate dehydrogenase E1 alpha subunit] = ADP + H+ + O-phospho-L-seryl-[pyruvate dehydrogenase E1 alpha subunit].
Identifier: GO:0004740
Parent terms: is a protein serine/threonine kinase activity
Aspect: molecular function
Evidence codes: EXP inferred from experiment; IBA biological aspect of ancestor; IDA direct assay; IEA electronic annotation; IMP mutant phenotype; ISS sequence or structural similarity; TAS traceable author statement

Genes annotated directly (5):
- PDK1 (pyruvate dehydrogenase kinase 1): enables, EXP PMID:17683942; IMP PMID:22195962; EXP PMID:26942675; IDA PMID:7499431; 2 more
- PDK2 (pyruvate dehydrogenase kinase 2): enables, IDA PMID:19833728; TAS PMID:7499431; IEA; IBA
- PDK3 (pyruvate dehydrogenase kinase 3): enables, IDA PMID:11486000; TAS PMID:7499431; IEA; IBA
- BCKDK (branched chain keto acid dehydrogenase kinase): enables, IBA
- PDK4 (pyruvate dehydrogenase kinase 4): enables, TAS PMID:8798399; IEA; ISS; IBA
